Pbx4 (pre B cell leukemia homeobox 4)
Mus musculus, TFLink, small-scale evidence

Targets (1):
- Pgk2 (phosphoglycerate kinase 2): inferred by curator [TRRUST]; PMID 29087512, 17875925
